# anterior neural keel

Organism: Danio rerio
Source: FishEnrichr library Anatomy GeneRIF Predicted zscore
Set type: genes predicted for the term from their co-expression with genes already linked to it

Genes (47):
sox11b, gli1, hoxb1a, frem1b, fzd7b, crabp2a, pbx4, ptch2, fbn3, dvl2, vangl2, her8a, yap1, dld, hey1, nrarpa, snai1a, selenon, gsc, sae1, rbmx, fbl, fgfr1a, akap12b, alcamb,
amotl2a, greb1, znf503, smo, etv5b, gli2a, lama1, apela, gpc4, sox11a, smarca4a, wnt5b, pcdh18b, prrx1b, tbx16, foxc1a, crabp2b, hoxd4a, boc, etv4, tbxta, lamb1a
